GO term: hypoxia-inducible factor-proline dioxygenase activity
Species: Xenopus tropicalis
Database: Gene Ontology annotations
Description: Catalysis of the reaction: 2-oxoglutarate + L-prolyl-[hypoxia-inducible factor alpha subunit] + O2 = CO2 + succinate + trans-4-hydroxy-L-prolyl-[hypoxia-inducible factor alpha subunit].
Identifier: GO:0160082
Synonyms: HIF prolyl hydroxylase
Parent terms: is a peptidyl-proline 4-dioxygenase activity
Aspect: molecular function
Evidence codes: IEA electronic annotation

Genes annotated directly: enables, IEA (4):
- egln1 (egl-9 family hypoxia-inducible factor 1)
- egln2 (egl-9 family hypoxia-inducible factor 2)
- egln3 (egl-9 family hypoxia-inducible factor 3)
- p4htm (prolyl 4-hydroxylase, transmembrane (endoplasmic reticulum))
